# familial hemiplegic migraine

Organism: Homo sapiens
Source: Alliance of Genome Resources disease annotations
Evidence codes: IEA electronic annotation

A migraine with aura that is characterized by temporary numbness or weakness, often affecting one side of the body (hemiparesis). Additional features of an aura can include difficulty with speech, confusion, and drowsiness.

Associated genes (7):
- ATP12A (ATPase H+/K+ transporting non-gastric alpha2 subunit): implicated via orthology, IEA based on Atpα (Dme)
- ATP1A1 (ATPase Na+/K+ transporting subunit alpha 1): implicated via orthology, IEA based on Atpα (Dme)
- ATP1A2 (ATPase Na+/K+ transporting subunit alpha 2): implicated via orthology, IEA based on Atpα (Dme)
- ATP1A3 (ATPase Na+/K+ transporting subunit alpha 3): implicated via orthology, IEA based on Atpα (Dme)
- ATP1A4 (ATPase Na+/K+ transporting subunit alpha 4): implicated via orthology, IEA based on Atpα (Dme)
- ATP4A (ATPase H+/K+ transporting subunit alpha): implicated via orthology, IEA based on Atpα (Dme)
- CACNA1A (calcium voltage-gated channel subunit alpha1 A): implicated via orthology, IEA based on Cacna1a (Mmu)

Further genes annotated to more specific terms (3):
CACNA1B, CACNA1E, SCN1A

Identifier: DOID:0060178
Synonyms: familial hemiplegic migraines
Parent terms: is a migraine with aura
Child terms with annotated genes: familial hemiplegic migraine 1 (3); familial hemiplegic migraine 2 (1); familial hemiplegic migraine 3 (1)
